Organism: Homo sapiens
Source: miEAA, miRTarBase mature

microRNAs (31):
hsa-miR-1226-3p, hsa-miR-1827, hsa-miR-1915-3p, hsa-miR-2467-3p, hsa-miR-377-5p, hsa-miR-3929, hsa-miR-4257, hsa-miR-4478, hsa-miR-4480, hsa-miR-455-3p, hsa-miR-4649-3p, hsa-miR-4722-5p, hsa-miR-4768-3p, hsa-miR-485-5p, hsa-miR-486-3p, hsa-miR-6086, hsa-miR-6499-3p, hsa-miR-6516-5p, hsa-miR-665, hsa-miR-6746-5p, hsa-miR-6764-5p, hsa-miR-6771-5p, hsa-miR-6798-5p, hsa-miR-6805-5p, hsa-miR-6807-5p,
hsa-miR-6808-5p, hsa-miR-6884-5p, hsa-miR-6893-5p, hsa-miR-7160-5p, hsa-miR-92a-3p, hsa-miR-940

microRNA set: NDRG3
